Compound: PD226190
Species: Homo sapiens
Database: Probes & Drugs

Targets (6):
- ALDH1A1 (aldehyde dehydrogenase 1 family member A1): biochemical pActivity 4.45
- AMPC: biochemical pActivity 4.5
- FTL (ferritin light chain): biochemical pActivity 4.95
- HPGD (15-hydroxyprostaglandin dehydrogenase): biochemical pActivity 4.55
- KDM4E (lysine demethylase 4E): biochemical pActivity 5.6
- MAPT (microtubule associated protein tau): biochemical pActivity 5.25
